# SATB2

Organism: Homo sapiens
Source: miEAA, NPInter precursor

microRNAs (2):
- hsa-mir-320a
- hsa-mir-210
